Bone Marrow Myeloid Dysplasia
Homo sapiens, Harmonizome dataset DisGeNET Gene-Disease Associations

Link: https://www.disgenet.org/browser/0/1/0/C1320638
Set type: disease
Association: gene-disease associations curated from genetic association studies
Measurement: genetic association by data aggregation from genome-wide association and other genetic association studies

Genes (9):
- DICER1 (dicer 1, ribonuclease III)
- EPO (erythropoietin)
- GATA1 (GATA binding protein 1)
- CSF1R (colony stimulating factor 1 receptor)
- MECOM (MDS1 and EVI1 complex locus)
- CD34 (CD34 molecule)
- CCR7 (C-C motif chemokine receptor 7)
- ADA (adenosine deaminase)
- TFRC (transferrin receptor)
